GO term: negative regulation of JUN kinase activity
Species: Rattus norvegicus
Database: Gene Ontology annotations
Description: Any process that stops, prevents, or reduces the frequency, rate or extent of JUN kinase activity.
Identifier: GO:0043508
Synonyms: down regulation of JNK activity; down-regulation of JNK activity; downregulation of JNK activity; negative regulation of JUNK activity
Parent terms: is a negative regulation of MAP kinase activity; is a regulation of JUN kinase activity; is a negative regulation of JNK cascade
Aspect: biological process
Evidence codes: IMP mutant phenotype; ISS sequence or structural similarity

Genes annotated directly (3):
- Dnaja1 (DnaJ heat shock protein family (Hsp40) member A1): involved in, ISS
- Mapk8ip1 (mitogen-activated protein kinase 8 interacting protein 1): involved in, IMP PMID:21076496
- Pdcd4 (programmed cell death 4): involved in, ISS
